Phenotype: larval dorsal multidendritic neuron ddaF
Species: Drosophila melanogaster
Database: FlyBase phenotype annotations (phenotypic class, or the anatomical structure affected)
Description: Larval class III multidendritic neuron whose cell body is relatively dorsal compared to other multidendritic neurons in the dorsal sensory cluster (Grueber et al., 2002; Orgogozo and Grueber, 2005).
Identifier: FBbt:00006024
Parent terms: is a larval dorsal multidendritic neuron; is a larval multidendritic class III neuron
Child terms with annotated genes: abdominal dorsal multidendritic neuron ddaF (2)

Genes whose perturbation gives this phenotype (6):
- ab (abrupt): ab<26> (somatic clone) PMID:15363393
- Cul1 (Cullin 1): Cul1<EX> (pupal stage, somatic clone) PMID:24068890
- ena (enabled): ena<46> (somatic clone) PMID:16003769
- shrb (shrub): shrb<4> (somatic clone) PMID:16713958
- TBPH (TAR DNA-binding protein-43 homolog): TBPH<Q367X> (third instar larval stage) PMID:19781077
- Ube3a (Ubiquitin protein ligase E3A): Ube3a<Δ3-8> PMID:18996915; Ube3a<Δ15-8> PMID:18996915

Further genes annotated to more specific terms (2):
- mir-9a (mir-9a stem loop)
- path (pathetic)
